Organism: Homo sapiens
Source: ChEA3 tissue library, ovary
Content: genes co-expressed with the factor in samples of this tissue

Co-expressed genes (300):
ANKRD24, ACTG1P11, ACTG1P2, AC129492.1, CRYBG2, RP11-385M4.2, IFI35, IGLV2-18, NAA11, CD2, RP11-874G11.1, MPC1L, AC006466.5, MAF, CD247, KB-1183D5.16, USF1P1, YTHDF2P1, SF3A1, PARP12, IGLV2-33, HNRNPA1P76, IGBP1P1, ZNF296, KCNJ4,
CBLN3, ABHD17AP5, NFKB2, WIPF1, IL17REL, OR7E39P, BRWD3, RPL29P11, RP11-357G3.1, GOLGA6L7, PANX2, RP11-571F15.3, IFNL3, HECA, IGFBP1, RPS19P6, RNF123, PPIE, RP11-493L12.6, CA15P2, CLEC4E, ASAH2B, DND1P1, SAMD11P1, LL22NC03-22A12.12,
CYP2D8P, AZIN2, FIS1, RBCK1, DRC5, NCKAP5L, IFNL1, CSF1, ICAM3, ZMIZ2, IRF7, IL38, PTGDR, AC006499.2, TPRA1, NYAP1, FOXB2, TRBV18, RP1-102E24.6, LIF, TRBV20-1, PML, ALOX12B, HELZ2, IGFN1,
SLCO4A1, BBC3, C1DP3, CTD-2616J11.11, RP11-174O3.3, APOL1, DUSP5, CYGB, CELA3A, FAM50B, IGLV10-67, AC083899.1, CLEC4GP1, AKAP13, RP1-203P18.1, DPRXP2, EBI3, IFNL2, ANP32AP1, SLC35D3, CYBA, ZGLP1, ZNFX1, IGHV3-22, IFNB1,
ZNF385A, IGLV10-54, GDF15, RP1-130H16.18, IGLVI-70, RAB42P1, IFIT2, YY1, KRTAP10-8, NEURL3, CAPN5, FEZF2, APOL2, RASL12, HMOX1, ONECUT1, RAP2CP1, SLC35E1P1, NUBP2, NCKIPSD, LHPP, AC011999.1, SULT1C2, E2F6P2, CCM2L,
MBD6, OAS3, RP11-93O14.1, AC092718.1, RP11-96C23.12, AC008069.2, RP11-399F4.1, R3HDM1, SMTNL1, RP1-37E16.12, PPP1R2P1, IGLV4-60, KMT5AP1, MNMIP1, ISG20, TP53I13, EIF4EBP1, ALG1L11P, MLNR, FGD2, AC007325.2, TMEM121, ISM2, TAP1, C6orf132,
ALDH3B2, SIT1, NINJ1, ICAM1, GALNT17, AKR1D1P1, ZMIZ1, TCF15, RPL19P11, AC004985.12, LTA, PPARD, EEF1DP1, RAB33A, TTC7A, SOCS1, KRTAP5-6, OR52P1, CLDN2, ORAI1, RP11-534I8.1, ICAM5, NFKBIE, ISG15, GSTA8P,
FNDC9, PPP2R5B, LRFN4, RP11-680G24.4, AC108039.3, AMER1, FOXE1, SH3GL1, RELT, CSF2, LRRC71, F8A2, TCIRG1, TOR2A, GPR31, FLYWCH1, TNIP1, UNC93B1, DHX58, SEMA4A, SQSTM1, PDE9A, IL6, MGAT3, PIP5KL1,
ENO2, AC233755.1, RP11-210L7.1, SRXN1, PFKFB3, POLD4, AANAT, BCAR1, CPSF1P1, RP11-274B21.12, TMEM150B, OASL, AC004066.2, ASPHD2, CORO1B, MAFG, PHLDA3, IGKV1OR2-108, RP3-393P12.1, RP11-686G8.1, HCG4P11, CREBBP, BCKDK, TMEM255B, RP11-234A1.1,
PADI1, CIMAP1C, IFIT3, TNFAIP2, SLC34A1, LMX1B, MPEG1, PPP2R2D, BAIAP2L2, SP100, ZNHIT2, ZNF771, OAS2, RP11-613E4.4, NEURL1, CERCAM, RP11-274B21.13, PRDM16, CATSPER1, STAT1, GTF2F2, NPM1P47, WARS1, SMAD3, ZC3H12A,
IGLC5, DDX41, NRG2, CRYBB2, NRROS, PSMB9, CX3CL1, KLHL21, RBM14-RBM4, GRK2, MTND4P19, RUNX3, RP11-1007J8.1, KLHL29, TCL1A, OAS1, CCND3, IGHV3-63, REXO1L12P, ADM, IDO1, PCED1CP, APOL6, PUDPP2, TNFRSF11B,
LAMP3, RP11-309L24.4, TINAGL1, OR10Q2P, KAT6A, LRCOL1, CDCP1, SLC66A1, IGHGP, RARA, TSSK1B, IER3, LARP7P3, LFNG, MGRN1, TAS1R1, KRTAP10-2, RNF112, LIN28AP1, KCNA2, BTN2A2, HMX1, TSKU, HLA-B, PLAAT4

Transcription factor: BATF2 (basic leucine zipper ATF-like transcription factor 2)
